Organism: Homo sapiens
Source: Harmonizome dataset GDSC Cell Line Gene Expression Profiles
Set type: cell line
Association: gene-cell line associations by differential expression of gene across cell lines
Measurement: gene expression by microarray

High expression (343):
FMO2, PSME4, OBP2A, TMEM63A, ANKRD27, ART3, TBX19, ZNF638, INPP5E, ZNF710, DCAF8, KRT83, TP53BP2, ABCA4, HDAC5, ARHGEF10L, EN1, MTFR1, SLC12A1, SUSD6, SCAPER, ATR, POMT1, TDRKH, CCSER2,
TLR5, PHF2, PTPRK, HEY2, MLXIP, IDH2, TESMIN, ATXN7, POLDIP3, SLC26A2, PRRC2B, SDC1, PURA, CTIF, PAQR6, RNF44, CDC42EP4, TSC22D3, GPT, PLSCR2, PGBD5, REPS1, ZNF573, GARRE1, PILRB,
GPATCH1, ABCD3, AZGP1, LRRFIP2, RALGPS1, ATP6V1B1, PRPSAP1, SLC2A11, TUT7, PPP1R26, SLC66A2, YY1AP1, KIT, P2RX2, NFIX, SLC25A36, DDX11, LAMP2, GABRP, EFNA1, ACSL1, LPIN1, GUCY1A1, FLAD1, TIA1,
NOTCH2, KIF2C, RFPL3S, PAPOLG, MAPKAPK2, NBEAL2, ZBTB44, NOTCH2NLA, PHLPP1, TLR1, SUN1, MCL1, LSM14A, PAK4, RAD21, GOLGA2P5, TTYH1, NRG2, CYP1A1, TMPRSS3, MAN1B1, STIL, DIO1, TBC1D8, NPR3,
PRPF3, COBL, NCKIPSD, EFNA3, KHDC4, PLIN1, SUN2, BSPRY, ZIM2, FEM1B, MGAT5, ZBTB5, APOBEC3B, CLK3, FLNB, RCOR3, IGF1R, ATP2B4, PTPRF, TFCP2L1, NR1D2, TMCC1, SLC9A8, ZNF750, SPEG,
ELF5, SETD5, CCHCR1, LOC157562, NOTCH3, MAGI1, SNX27, ABI1, PROM1, SFI1, CCNP, TTC9, LRRC8B, SREBF1, NR2F6, FBXL6, SCARB1, BMP6, KAT6A, EFHD1, GABBR1, CELSR2, GPR107, WIF1, NOTCH1,
UPF1, USP34, PDXK, AGO2, CEP68, REV1, ZKSCAN1, KLF11, PATJ, ZNF652, ZNF443, ADAM28, ZBTB43, DCUN1D1, CNNM4, LONP2, NEK2, GGNBP2, IL17RB, PHF20L1, HIP1R, ZNF692, PIK3CB, RBM12B, NKTR,
NCOA2, CTBP2, PTH2R, CXADR, PLA2G6, CNGA1, FNBP4, NAV2, TTC13, OTC, ZNF34, EZH1, CRABP2, ACTR6, ACTN4, DOC2A, GOLPH3L, DRD4, IL17RC, SIAH1, BRD1, RHBDF1, DYRK2, SGF29, CLK4,
RNF10, ATL2, MARK2, ZNF117, SLC5A1, NDRG2, LEPR, GUCA1B, PSRC1, CCNE1, RDH16, CLDN8, EFNA4, CRY1, CYP1B1, DPP8, NSMCE2, SLC22A2, H2BC8, MYO9A, BCL6, SUSD4, ARIH2, YES1, CALML5,
AHCYL1, LPP, ASAP3, PIP5K1A, FBL, PRC1, EGF, GSDMB, ZNF146, FNBP1L, FOXK2, SDS, SEMA4C, VGLL4, VPS54, TRPS1, RORC, VTCN1, TM4SF1, SLC7A10, XPO1, GPATCH8, FUT2, TIPRL, ZC3H11A,
MYT1L, LAPTM4A, NCOR2, HMGXB4, ICE2, CPEB3, KCNIP4, ZNF506, PPP3R1, GCNT2, TAF9B, COL11A2, REL, ZNF571, MPHOSPH10, PIGN, MEAK7, TCF7L1, ARHGAP29, FXYD5, ULK1, CPLX3, DSTYK, KDM5B, RPA4,
SERTAD2, ZXDC, ALAD, AOC3, PML, KCNG2, CASC3, TRPV1, SLC7A9, WEE1, YBX2, HERC1, MAP3K10, MB, ISLR, TSC22D2, TRAPPC8, TUG1, DUSP8, KRT75, RGS10, CA8, KLHL25, H2AC8, ZER1,
AOC2, GYG1, BARD1, CRTC3, GGA1, SLC66A3, COQ8A, PLD2, GMPS, GON4L, F12, SFRP1, SYCP2, MBP, REV3L, SHANK2, AKAP1, TRAF3IP2, B4GALT5, TMCO6, LHPP, OAT, SETDB1, ZNF354A, BRD3,
ZNF148, ZNF236, OPRD1, FRAT2, WNT6, TXNRD3, ADCY6, ILF3, AKT3, SLCO3A1, RPRD2, NUP43, MYBL1, TJP3, SLC52A1, DDR1, GAPVD1, CDC42EP1

Low expression (288):
ITPA, DDOST, PXMP4, WDR18, NEDD8, LSM5, DDX47, BIN3, SAMM50, GTF2F1, COA4, ARL15, DRC8, FBXW10B, RBCK1, DCTN3, EIF1AX, TMX1, DERL2, UXT, NOL7, KRABD4, COPS8, SLC25A11, SRM,
TRAPPC2L, M6PR, CSNK2A1, XPO7, PRORP, DCN, TIMM8B, PPP1R7, WDR5B, EPHA5, ILKAP, NAT1, ICMT, GEMIN8, APEX2, SNRPB2, NDUFB11, PFN1, BEST1, RPE, MTERF4, WDR77, NIPA2, GSTP1, RBM3,
SEC61G, GPKOW, SLC39A14, FRG1, DRAM1, ABCB8, PARK7, NUBP1, FARS2, GMPR2, PPP1CA, PSMD14, WDR45, UBE2M, ERCC2, FKBP1A, TSR2, ATP6AP2, EMC1, TIMM17B, WBP4, TRIM21, RP2, MAFG, WDR13,
FBXO38, TSPAN2, APEX1, EMG1, SEPTIN2, EGLN3, CCDC22, CDK4, MRPS18A, SEC23B, COPS7A, PSMB6, POLR2G, SPCS3, SRBD1, DRG2, SRP14, CHPF2, LCMT2, SLC25A6, TMEM14B, RPS6KB2, STRAP, PPP3CC, CENPS,
YJU2, EEF1E1, ADAP2, ARAF, PSMB5, MRPS28, DERA, ARHGEF1, NDUFA10, ZNF747, BNIP1, FTSJ1, SMC1A, MPV17, IL23A, CETN2, STK4, CLCN6, CYB561D2, ADAM22, PPP2R1A, SLC16A5, IFI16, FIBP, POFUT1,
NEK11, METTL17, PPAN, ACOT7, CHMP4A, CTNNAL1, AVEN, NANS, SSBP1, NCBP1, UQCRQ, ALDH1L1, GOLT1B, CNOT7, ALG5, SARDH, TSHR, VIP, MRPL23, TINF2, CEP112, PSMA6, SEC23IP, RAB9A, GNB1,
PGK1, LIMS2, DHRS4, HSD17B10, TNFSF4, DES, TEX261, NUDT2, NDUFB2, IDH3G, VBP1, LANCL2, LYRM2, RBBP7, KDM8, TMCO1, EIF4A1, HCCS, DNAJC16, DDX56, ZBED1, ERH, NLRP1, BCKDHB, GRWD1,
LRRC47, WARS1, DNAJB5, RPGR, EIF2S1, RER1, FRS2, VTI1B, IL2RA, EFHD2, ADAMDEC1, NOP10, AP4S1, PRMT1, GNA12, NSFL1C, PSME2, ITFG2, HSD17B11, DDX3X, PRDX4, THOC6, TCTA, DENND4A, GPN2,
ARMCX5, EXOC7, RPS6KA3, COQ7, CREBL2, H4C8, DAP, ATP6V1D, MPDU1, LAMTOR3, UBFD1, UBE2D4, MRPL11, GPR39, SPAG7, PSMA2, DAD1, EIPR1, TMEM126B, NOL9, OR2B2, KLK7, EIF3I, STOML2, SSR3,
FKBP3, ARPC2, GALNT10, SARM1, NUDT15, PSME1, SLC23A2, RANGRF, COPS3, LPIN2, USP9X, CHMP7, DHRS2, TAF1B, USH2A, CD53, CFAP44, TAS2R1, POMP, ATP6V0C, RAD51B, ZIC4, CLN5, PQBP1, COPS4,
RECQL, AP5Z1, ATP6V1B2, NFKB1, IGBP1, IL12RB2, FKRP, FGL2, GRM4, HDAC4, GTPBP6, DNAJC8, EBNA1BP2, REM1, DPP6, LCAT, LGALS3BP, SLC2A3, PDIA6, TMED10, TMEM184C, PSMB2, IGFBP1, FASTKD5, SREK1,
DMAC2L, WTAP, TIPIN, LOC642236, ZNF549, LGALS8, VPS39, B9D1, ZSCAN5A, MYOM2, YWHAE, ADSL, ATP6V0D1

Gene list: HCC1599
disease: primary ductal carcinoma (Cell Line Ontology, CLO_0003641)
